axon guidance (GO:0007411)
Caenorhabditis elegans, WormEnrichr library GO Biological Process GeneRIF

Set type: genes linked to the term through PubMed papers that mention both

Genes (107):
- abi-1 (SH3 domain-containing protein)
- abl-1 (F-actin binding domain-containing protein;Tyrosine-protein kinase;Tyrosine-protein kinase abl-1)
- aex-3 (MAP kinase-activating death domain protein)
- age-1 (Phosphatidylinositol 3-kinase age-1)
- ast-1 (Transcription factor ast-1)
- cam-1 (Tyrosine-protein kinase receptor cam-1)
- cdc-42 (Cell division control protein 42 homolog)
- cdk-8 (Cyclin-dependent kinase 8)
- ced-10 (Ras-related protein ced-10)
- chin-1 (Chimerin 2)
- chst-1 (Carbohydrate sulfotransferase chst-1)
- clec-38 (C-type lectin domain-containing protein 38)
- crml-1 (CARMIL pleckstrin homology domain-containing protein)
- cwn-2 (Protein Wnt-2)
- daf-2 (Insulin-like receptor subunit beta;Protein kinase domain-containing protein;receptor protein-tyrosine kinase)
- ddr-1 (Discoidin domain-containing receptor A)
- ddr-2 (Discoidin domain-containing receptor tyrosine kinase B)
- dgn-1 (Dystroglycan 1)
- dlk-1 (Mitogen-activated protein kinase kinase kinase dlk-1)
- dpy-18 (Prolyl 4-hydroxylase subunit alpha-1)
- drag-1 (Repulsive guidance molecule B homolog drag-1)
- dsh-1 (DiSHevelled related)
- efn-4 (Ephrin-4)
- enu-3.1 (ENhancer of Uncoordination)
- erm-1 (Moesin/ezrin/radixin homolog 1)
- eva-1 (Protein eva-1;SUEL-type lectin domain-containing protein)
- fln-1 (Calponin-homology (CH) domain-containing protein;FiLamiN (actin binding protein) homolog)
- fmi-1 (Cadherin EGF LAG seven-pass G-type receptor fmi-1)
- fsn-1 (F-box/SPRY domain-containing protein 1)
- hda-1 (Histone deacetylase 1)
- hif-1 (Hypoxia-inducible factor 1;PAS domain-containing protein)
- hlh-17 (Helix-loop-helix protein 17)
- hlh-3 (Helix-loop-helix protein 3)
- ilcr-2 (Interleukin cytokine receptor-related protein 2)
- jmjd-1.2 (JmjC domain-containing protein;Lysine-specific demethylase 7 homolog)
- kal-1 (WAP-type 'four-disulfide core)
- kpc-1 (Furin-like protease kpc-1)
- lad-2 (Ig-like domain-containing protein;Neuroglian)
- let-92 (Serine/threonine-protein phosphatase 2A catalytic subunit)
- lin-14 (Protein lin-14)
- lin-17 (Frizzled-4)
- lin-18 (Inactive tyrosine-protein kinase RYK)
- lin-4 (ncRNA)
- lin-44 (Abnormal cell lineage protein 44)
- lon-2 (LONg)
- mab-20 (Semaphorin-2A)
- mau-2 (Maternal uncoordinated protein 2)
- max-1 (PH domain-containing protein)
- max-2 (Serine/threonine-protein kinase max-2;non-specific serine/threonine protein kinase)
- mig-10 (Abnormal cell migration protein 10)
- mig-15 (Serine/threonine-protein kinase mig-15)
- mls-2 (Homeobox protein mls-2)
- mnm-2 (Zinc finger protein mnm-2)
- mom-5 (Protein mom-5)
- nck-1 (NCK (Non-Catalytic region of tyrosine Kinase) adaptor protein family)
- ncx-9 (Mitochondrial sodium/calcium exchanger protein)
- nfm-1 (FERM domain-containing protein)
- nid-1 (Nidogen)
- nurf-1 (Bromo domain-containing protein;Bromodomain-containing protein;DDT domain-containing protein;Nucleosome-remodeling factor subunit NURF301;Nucleosome-remodeling factor subunit NURF301-like)
- par-4 (Serine/threonine-protein kinase par-4)
- plr-1 (putative E3 ubiquitin-protein ligase plr-1)
- plx-1 (Sema domain-containing protein)
- plx-2 (Plexin-2)
- ptp-3 (Tyrosine-protein phosphatase Lar-like;protein-tyrosine-phosphatase)
- pxn-1 (Peroxidasin homolog pxn-1)
- pxn-2 (Peroxidasin homolog pxn-2)
- rab-3 (Ras-related protein Rab-3)
- rack-1 (Small ribosomal subunit protein RACK1)
- rbr-2 (Lysine-specific demethylase rbr-2)
- rhgf-1 (Guanine nucleotide exchange factor)
- rig-6 (Contactin rig-6)
- rin-1 (Protein kinase domain-containing protein;Protein sprint;Rab-GAP TBC domain-containing protein;SH2 domain-containing protein;TLDc domain-containing protein;VPS9 domain-containing protein)
- rpm-1 (E3 ubiquitin-protein ligase rpm-1)
- sax-3 (Protein sax-3)
- sdn-1 (Syndecan;putative syndecan)
- slt-1 (Slit homolog 1 protein)
- smp-1 (Sema domain-containing protein;Semaphorin-1A)
- spon-1 (Spondin-1)
- ten-1 (EGF-like domain-containing protein;Teneurin-1;Tox-GHH domain-containing protein)
- unc-115 (Actin-binding lim zn-finger protein limatin involved in axon guidance)
- unc-116 (Kinesin heavy chain)
- unc-119 (Protein unc-119)
- unc-129 (BMP-like protein unc-129)
- unc-130 (Forkhead box protein unc-130)
- unc-14 (RUN domain-containing protein)
- unc-33 (Amidohydrolase-related domain-containing protein;Protein unc-33)
- unc-34 (VASP tetramerization domain-containing protein;VASP_tetra domain-containing protein;WH1 domain-containing protein)
- unc-40 (Netrin receptor unc-40)
- unc-5 (Netrin receptor unc-5)
- unc-51 (Serine/threonine-protein kinase unc-51)
- unc-52 (Basement membrane proteoglycan;Basement membrane-specific heparan sulfate proteoglycan core protein;Ig-like domain-containing protein)
- unc-6 (Netrin unc-6)
- unc-61 (Septin;Septin-type G domain-containing protein)
- unc-71 (Disintegrin and metalloproteinase domain-containing protein unc-71)
- unc-73 (CRAL-TRIO domain-containing protein;DH domain-containing protein;Rho guanine nucleotide exchange factor 26;Triple functional domain protein)
- unc-86 (Transcription factor unc-86)
- vab-1 (Ephrin receptor 1)
- vab-2 (Ephrin RBD domain-containing protein)
- vab-3 (Paired box protein 6 homolog)
- vab-8 (Kinesin-like protein vab-8)
- vang-1 (Vang-like protein)
- vem-1 (Protein vem-1)
- vps-35 (Vacuolar protein sorting-associated protein 35)
- wrk-1 (Ig-like domain-containing protein)
- wsp-1 (CRIB domain-containing protein)
- wve-1 (WH2 domain-containing protein;Wiskott-Aldrich syndrome protein family member)
- zag-1 (Zinc finger E-box-binding homeobox protein zag-1)
